microRNA set: PIK3CA
Species: Homo sapiens
Database: miEAA, miRTarBase mature

microRNAs (14):
- hsa-miR-1-3p
- hsa-miR-10b-5p
- hsa-miR-124-3p
- hsa-miR-139-5p
- hsa-miR-148b-3p
- hsa-miR-155-5p
- hsa-miR-17-5p
- hsa-miR-19a-3p
- hsa-miR-203a-3p
- hsa-miR-335-5p
- hsa-miR-373-3p
- hsa-miR-375-3p
- hsa-miR-422a
- hsa-miR-490-5p
